ESR1 (estrogen receptor 1)
Homo sapiens, ChEA3 tissue library, ovary

Content: genes co-expressed with the factor in samples of this tissue

Co-expressed genes (300):
PATJ, MBOAT1, PLCG2, KMT2C, PCMTD1, PHC3, SFT2D2, KLHL24, UBN2, REST, HOMER2, CEP68, KIAA1217, RNF152, KCTD12, ZNF148, IRF2BP2, ERBB4, ANKRD65, DENND11, GSN, ZFP36L2, STON1, LY75, KCND2,
RNF150, PIAS2, PHIP, ZNF518A, MSLN, EPM2AIP1, ZNF33A, RASSF9, LPP, DDR1, TBL1XR1, BNIP3P22, ZBTB20, ZNF704, ZBTB10, INO80D, ZNF737, AP000769.1, KLHL14, DIPK2A, VPS13D, ZBTB44, SORL1, SMAD2, PLXDC2,
EIF4A2, ERBB3, UBR2, PRKCI, RP11-311B14.1, ATF7IP, VPS13C, CHL1, FBXO21, MYO5C, SULF1, BTN3A1, RHEX, EXOC4, ZNF493, BIRC6, PCMTD2, BICRAL, FZD3, PTPRF, ST6GAL1, ZNF250, RAPGEF5, STON2, RP11-184J23.2,
XIAP, GRB7, PNRC1, NDUFB4P6, SH3YL1, PARP14, AC104058.1, CREBRF, NFIA, NYNRIN, BMPR2, KANSL1L, PLEKHG1, ZNF800, EPPK1, CXXC5, SELENOP, AGO3, BICD1, ZNF217, ST6GALNAC2, RPL7L1P2, SCNN1A, HLA-DRB1, TNFSF10,
ZNF354B, FRMD4B, RP5-1050K3.3, ZMYM4, RP11-277I20.2, SSPN, HSPE1P13, ZNF292, ZNF626, ZNF623, TAPBP, FGD4, AHR, RP11-744O11.2, GLRX5, DTX3L, ARHGEF3, RFX3, MTND2P2, ZNF91, SPG11, RICTOR, RASEF, SYNE2, FOXO3,
NOTCH2, ZBED6, MTND5P26, ZNF43, EFCAB14, GTF2I, ECRG4, AXIN2, THADA, HLA-DRA, PTH2R, EPC1, PPP1R9A, COL1A2, TRIM38, NEO1, RIF1, ZBTB41, HIP1, ASH1L, HIPK3, GBP4, PTGS1, MPP7, LYPD1,
SESN3, ZBTB37, ZNF252P, KIF1B, ZNF506, PBX1, MYLIP, LNPEP, GOLM2, RP11-2A1.1, PUM1, DDX6, RP11-211A18.1, ATOSA, SYK, KIAA1671, ZKSCAN1, SRGAP3, BTN3A3, PGPEP1, KLK7, LRBA, IGF1, FNIP1, SOS1,
CDC42EP4, CREB1, RP11-655M14.14, SCAI, CTTNBP2, XPR1, IFT172, ZNF770, NAALADL2, PAIP2B, PPP4R2, VCPIP1, EIF2AK2, MACF1, CCDC6, LGR5, ZNF254, ATM, PURB, HLA-DOA, BHLHE41, GMPR, ATP2B4, CD81, TC2N,
ACAP2, AKAP9, TRBV27, SORT1, RNPC3, ITGB8, GPBP1L1, HLA-DQA1, EHF, AC003989.3, ZNF808, AHNAK, GALNT4, OMA1, RP11-301M17.2, AFTPH, PCDH7, MFN1, SACK1A, TIA1, USP54, SSBP2, MAN1A2, AVL9, EYA2,
CP, TRBV22-1, NPR1, IGFBP2, STEAP2, YIPF4, PLXNB1, AC005539.2, ADNP, HBP1, TCEA3, TCP11L2, ZNF264, WASL, ZFP62, ZNF844, VTCN1, EEF2K, ASXL2, CFB, SLC15A2, ANKRD6, BNIP3P8, FGFR2, MTATP6P19,
IQGAP1, SOX17, PLLP, ADGRA3, ALG10B, SLC35E2B, CYBB, ZNF736, LRRN2, ZNF644, RP11-605P22.1, RSBN1L, AC002429.4, ZNF460, PPP4R3B, CXCR4, SLC45A4, ZC3H6, SLC40A1, H6PD, PTK7, NRSN1, ZNF708, CARF, OR2X1P,
KRIT1, ZFX, LGR6, KDM3B, APPL1, RAI2, HIVEP1, AGO1, HLA-C, ZNF543, PGBD4P1, TP53INP1, RP11-641C17.3, ZNF680, BEND7, ZNF709, BACE2, AC019185.3, UBE2H, EMID1, TMEM87B, ZNF117, UTRN, IFIH1, STK38L
